Gene set: PMC6831851-mmc3.xlsx-DN PPI-Unnamed 4
Species: Homo sapiens
Database: Enrichr library Rummagene signatures
Study: PMC6831851
Set type: gene sets mined from supplementary tables of open-access papers
Resource: https://rummagene.com/

Labelled down (501):
AADAT, AARS2, AASS, ABCB6, ABCD1, ABHD10, ACAA2, ACO2, ACOX1, ACP2, ACP6, ACSF2, ACTB, ACTN1, ADA, ADPRS, AGA, AGMAT, AK1, AK2, AK3, AK4, AK4P3, ALCAM, ALDH16A1,
ALDH18A1, ALDH1B1, ALDH2, ALDH7A1, ALDOC, AMPD2, ANKRD34C, ANXA1, ANXA5, AP1M1, AP1S1, AP1S2, AP3B2, ARCN1, ARMCX2, ARPC4, ASPH, ATF6, ATIC, ATP1A1, ATP1B1, ATP1B3, ATP2A2, ATP5F1B, ATP5F1C,
ATP5ME, ATP5MG, ATP5MGL, ATP5PB, ATP5PF, ATP5PO, ATP6V0D1, ATP6V1A, ATP6V1B2, ATP6V1E1, AUH, BAG6, BCAT1, BCKDHA, BCL2L13, BID, BSG, BZW1, C1QBP, CALR, CANX, CAPRIN1, CCT3, CCT7, CD44,
CDC50A, CDR2, CFL1, CFL2, CHCHD3, CHCHD4, CKAP4, CLIC4, CLPP, CMPK1, COA3, COA4, COA7, COPB2, CORO1B, CORO1C, COX17, COX4I1, COX5A, COX6A1, COX6C, COX7A2, COX7A2L, COX7A2P2, COX7B,
COX7C, COX8A, CPT1A, CRAT, CREG1, CRYZ, CS, CTNNB1, CTSB, CUTA, CYB5A, CYB5B, CYB5R1, CYB5R3, CYC1, CYFIP2, CYP51A1, DDAH1, DDAH2, DDOST, DDX6, DGUOK, DHCR7, DHX9, DIABLO,
DIO2, DLAT, DLD, DLST, DNAH8, DNAJC10, DNAJC11, DNAJC5, ECH1, ECHS1, ECI1, EEF1A1, EEF1A1P5, EEF1D, EIF3I, EIF4G2, EMC2, EMC4, EMC7, ENO1, ENO2, EOGT, EPHX1, EPHX2, EPRS1,
ERGIC3, ESYT1, ETFA, ETFB, FABP3, FAHD1, FAM234A, FASN, FDPS, FDX1, FDX2, FDXR, FEN1, FH, FIS1, FKBP10, FKBP2, FOXK1, FTH1, FXN, GABARAPL2, GANAB, GATD3, GCSH, GFM1,
GIMAP8, GLIPR1L2, GLOD4, GLRX5, GMPS, GOLGA5, GOT1, GOT2, GPI, GRHPR, GRPEL1, GSR, GSTO1, GSTP1, GUK1, HACD3, HADH, HADHA, HADHB, HDHD3, HEXA, HIBADH, HINT1, HINT2, HK1,
HMGCLL1, HNRNPC, HNRNPCL1, HNRNPCL2, HNRNPCL4, HNRNPD, HNRNPK, HNRNPU, HSD17B10, HSD17B4, HSD17B7, HSDL2, HSP90AA1, HSP90AA4P, HSP90AB1, HSP90AB3P, HSP90B1, HSP90B2P, HSPA2, HSPA4, HSPA5, HSPA8, HSPA9, HSPD1, IARS2,
IDH1, IDH2, IDH3A, IDH3G, ILF3, IMMT, IMPDH2, ISCA2, ITGB5, JMJD8, JPT1, KARS1, KTN1, KYAT3, LACTB, LACTB2, LAP3, LDHB, LGALS3, LIMA1, LRPPRC, LRRC59, LYPLA1, M6PR, MCAM,
MCCC1, MCCC2, MCFD2, MCL1, MCU, MDH1, MDH2, ME2, MGST3, MICOS10, MINPP1, MLEC, MLH1, MLLT11, MPST, MRPS23, MRPS27, MSRB3, MT-CO2, MTCH2, MTHFD1, MTPN, MTX1, MX1, MX2,
MXRA7, MYL12A, MYL12B, NAP1L1, NASP, NAXE, NDUFA12, NDUFA2, NDUFA5, NDUFA6, NDUFA7, NDUFA8, NDUFA9, NDUFAB1, NDUFB10, NDUFB11, NDUFB4, NDUFB7, NDUFB8, NDUFB9, NDUFS1, NDUFS2, NDUFS3, NDUFS5, NDUFS6,
NDUFS7, NDUFV1, NDUFV2, NECAB1, NEK11, NENF, NFU1, NIPSNAP1, NIPSNAP2, NIPSNAP3A, NIPSNAP3B, NIT2, NNT, NOS2, NPEPPS, NPTN, NSFL1C, NUCB2, NUCLEOLIN, NUP93, OAT, OCIAD1, OGDH, OXCT1, P4HA1,
P4HB, PACSIN2, PAFAH2, PAICS, PAM16, PARK7, PARS2, PCCB, PCK2, PDHA1, PDHB, PDP1, PEBP1, PFDN4, PGAM5, PGD, PGLS, PGM1, PHB1, PHB2, PHF8, PHPT1, PITRM1, PKP2, PLOD1,
PLXNA4, PML, PMPCA, PMPCB, PNPT1, POGLUT3, POLDIP2, POR, PPA1, PPA2, PPIA, PPIF, PPP2R1A, PRDX1, PRDX3, PRDX4, PRDX5, PRDX6, PRKCSH, PSAP, PSMA6, PTGES3, PTMA, PTPRF, PTRHD1,
PUF60, PYCR1, PYCR2, QPRT, RAB11B, RAB11FIP5, RAB26, RAB5IF, RAB7A, RAD23A, RALY, RARS1, RBM10, RCBTB1, RCN1, RCN2, REXO2, RFTN1, RHOA, RPN1, RPN2, RRBP1, SCARB2, SCCPDH, SDF4,
SDHA, SDHB, SEC24C, SERPINE1, SFXN1, SH3BGRL, SH3BGRL3, SHMT2, SLC1A5, SLC25A13, SLC25A24, SLC25A3, SLC2A14, SLC2A3, SLC3A2, SLC4A1, SLIRP, SMDT1, SND1, SOD1, SOD2, SPARC, SPATA20, SPATA7, SPNS1,
SPTAN1, SQSTM1, SRI, SRP14, SRSF1, SSBP1, SSR4, STOML2, STON2, STRAP, STX3, SUCLA2, SUCLG1, SUCLG2, SUMF2, SUMO1, SYNJ2BP, TAOK3, TBL2, TCOF1, TF, TFAM, TFRC, THY1, TKT,
TMEM14B, TMEM14C, TMEM14DP, TMEM14EP, TMEM165, TOMM22, TOMM40, TOMM5, TOR1AIP2, TPI1, TRAP1, TSFM, TST, TUBA1A, TUBB2A, TXLNG, TXN, TXN2, TXNDC12, TXNL1, TXNRD1, TXNRD2, TYK2, UBA1, UBE2N,
UBE2NL, UBE2V2, UCHL1, UQCRC1, UQCRC2, UQCRFS1, UQCRFS1P1, UQCRH, UQCRHL, UQCRQ, VBP1, VCP, VDAC1, VDAC2, VDAC3, VPS35, WBP11, WDR48, WFS1, XRCC6, YWHAB, YWHAE, YWHAG, YWHAH, YWHAQ,
YWHAZ
